Organism: Bos taurus
Source: Gene Ontology annotations
Aspect: biological process
Evidence codes: IBA biological aspect of ancestor; IEA electronic annotation

Genes annotated directly (3):
- PYCARD (PYD and CARD domain containing): involved in, IEA
- CYLD (CYLD lysine 63 deubiquitinase): involved in, IBA
- STYXL1 (serine/threonine/tyrosine interacting like 1): involved in, IEA

Further genes annotated to more specific terms (71):
S100A8, PRKN, VNN1, G2E3, MAPK7, BCLAF1, SFPQ, WFS1, TP53, NACC2, MMP9, CDKN2D, TRIM32, CD74, IL10, MDM2, SIRT1, TP53BP1, PARK7, NFE2L2, LRRK2, BBC3, ZNF385A, PLAUR, CREB3,
PPEF1, NOL3, PTPN1, FBXW7, SRC, CD44, KDM1A, P4HB, NME5, PMAIP1, NKX3-1, ATAD5, CLU, DDIT3, PDCD5, HYOU1, MYC, HSPB1, NHERF1, ERP29, BAG5, PTGS2, SNAI2, DDIAS, WNT1,
SYVN1, TMEM161A, URI1, EPO, S100A9, SNAI1, PPIA, BECN1, PPIF, NOC2L, GSDME, BAX, RNF183, AKT1, PYCR1, BID, UBQLN1, EIF2AK3, LCK, MARCHF7, HIF1A

GO term: regulation of intrinsic apoptotic signaling pathway
Any process that modulates the frequency, rate or extent of intrinsic apoptotic signaling pathway.
Identifier: GO:2001242
Synonyms: regulation of intrinsic apoptotic pathway; regulation of intrinsic apoptotic signalling pathway; regulation of mitochondrial-mediated apoptotic pathway
Parent terms: is a regulation of intracellular signal transduction; is a regulation of apoptotic signaling pathway
Regulates: regulates intrinsic apoptotic signaling pathway
Child terms with annotated genes: regulation of oxidative stress-induced intrinsic apoptotic signaling pathway (20); regulation of intrinsic apoptotic signaling pathway in response to osmotic stress (2); regulation of intrinsic apoptotic signaling pathway in response to DNA damage (15); regulation of endoplasmic reticulum stress-induced intrinsic apoptotic signaling pathway (10); regulation of intrinsic apoptotic signaling pathway by p53 class mediator (12); regulation of hypoxia-induced intrinsic apoptotic signaling pathway (1); regulation of nitrosative stress-induced intrinsic apoptotic signaling pathway (1); negative regulation of intrinsic apoptotic signaling pathway (45); positive regulation of intrinsic apoptotic signaling pathway (25)
